Organism: Saccharomyces cerevisiae S288C
Source: Gene Ontology annotations
Aspect: biological process
Evidence codes: RCA reviewed computational analysis

Genes annotated directly: involved in, RCA (5):
ADK2, ADE13, ADE12, ADK1, YNK1

Complexes and other annotated entities (2):
- Ribonucleoside-diphosphate reductase variant 1: involved in, RCA
- Ribonucleoside-diphosphate reductase variant 2: involved in, RCA

GO term: adenosine biosynthetic process
The chemical reactions and pathways resulting in the formation of adenosine, adenine riboside, a ribonucleoside found widely distributed in cells of every type as the free nucleoside and in combination in nucleic acids and various nucleoside coenzymes.
Identifier: GO:0046086
Synonyms: adenosine anabolism; adenosine biosynthesis; adenosine formation; adenosine synthesis
Parent terms: is a adenosine metabolic process; is a purine ribonucleoside biosynthetic process
